Isatin
Homo sapiens, DSigDB

Evidence: PubChem bioassay activity

Targets (6):
- AHR (aryl hydrocarbon receptor): AhR Potency (uM) 25.569 uM
- NFE2L2 (NFE2 like bZIP transcription factor 2): Potency 27.084 uM; Ratio Potency (uM) 35.4307 uM
- OPRD1 (opioid receptor delta 1)
- OPRM1 (opioid receptor mu 1)
- PECR (peroxisomal trans-2-enoyl-CoA reductase)
- SENP8 (SUMO peptidase family member, NEDD8 specific)
